# calcium-dependent protein serine/threonine phosphatase activity

Organism: Xenopus tropicalis
Source: Gene Ontology annotations
Aspect: molecular function
Evidence codes: IEA electronic annotation

Catalysis of the reactions: protein serine phosphate + H2O = protein serine + phosphate; and protein threonine phosphate + H2O = protein threonine + phosphate. These reactions require the presence of calcium ions.

Genes annotated directly (3):
- ppp3ca (protein phosphatase 3, catalytic subunit, alpha isozyme): enables, IEA
- ppp3cb (protein phosphatase 3, catalytic subunit, beta isozyme): enables, IEA
- ppp3cc (protein phosphatase 3, catalytic subunit, gamma isozyme): enables, IEA

Identifier: GO:0004723
Synonyms: calcium-dependent protein serine/threonine phosphatase, intrinsic catalyst activity
Parent terms: is a protein serine/threonine phosphatase activity
Child terms with annotated genes: calmodulin-dependent protein phosphatase activity (3)
